GO term: ventricular zone neuroblast division
Species: Canis lupus familiaris
Database: Gene Ontology annotations
Description: The proliferation of neuroblasts in the ventricular zone of the cerebral cortex. The neuronal progenitors of these cells will migrate radially.
Identifier: GO:0021847
Synonyms: neuroblast division in ventricular zone
Parent terms: is a forebrain ventricular zone progenitor cell division; is a forebrain neuroblast division
Aspect: biological process
Evidence codes: IBA biological aspect of ancestor; IEA electronic annotation

Genes annotated directly (1):
- DCT (dopachrome tautomerase): involved in, IBA; IEA
